Organism: Caenorhabditis elegans
Source: Gene Ontology annotations
Aspect: molecular function
Evidence codes: IBA biological aspect of ancestor; IEA electronic annotation

Genes annotated directly (2):
- C39B5.6 (Glutamyl-tRNA(Gln) amidotransferase subunit B, mitochondrial): contributes to, IBA | enables, IEA
- Y41D4A.6 (Amidase domain-containing protein;Glutamyl-tRNA(Gln) amidotransferase subunit A, mitochondrial): contributes to, IBA | enables, IEA

GO term: glutaminyl-tRNA synthase (glutamine-hydrolyzing) activity
Catalysis of the reaction: L-glutamine + glutamyl-tRNA(Gln) + ATP = L-glutamate + glutaminyl-tRNA(Gln) + phosphate + ADP.
Identifier: GO:0050567
Parent terms: is a carbon-nitrogen ligase activity, with glutamine as amido-N-donor; is a catalytic activity, acting on a tRNA
